Organism: Homo sapiens
Source: miEAA, miRWalk Pathways mature

microRNAs (52):
hsa-let-7a-5p, hsa-let-7b-5p, hsa-let-7c-5p, hsa-let-7e-5p, hsa-miR-100-5p, hsa-miR-101-3p, hsa-miR-124-3p, hsa-miR-125b-5p, hsa-miR-128-3p, hsa-miR-1301-3p, hsa-miR-132-3p, hsa-miR-135a-5p, hsa-miR-137-3p, hsa-miR-143-3p, hsa-miR-146b-5p, hsa-miR-149-5p, hsa-miR-155-5p, hsa-miR-16-5p, hsa-miR-17-5p, hsa-miR-181a-5p, hsa-miR-186-5p, hsa-miR-18a-3p, hsa-miR-1908-5p, hsa-miR-193b-3p, hsa-miR-196a-5p,
hsa-miR-196b-5p, hsa-miR-199a-5p, hsa-miR-23b-3p, hsa-miR-26a-5p, hsa-miR-26b-5p, hsa-miR-28-3p, hsa-miR-296-3p, hsa-miR-32-5p, hsa-miR-320a-3p, hsa-miR-320c, hsa-miR-335-5p, hsa-miR-361-5p, hsa-miR-378a-5p, hsa-miR-3934-5p, hsa-miR-423-5p, hsa-miR-484, hsa-miR-550a-5p, hsa-miR-615-3p, hsa-miR-652-3p, hsa-miR-708-5p, hsa-miR-744-5p, hsa-miR-760, hsa-miR-766-3p, hsa-miR-92a-3p, hsa-miR-92b-3p,
hsa-miR-99a-5p, hsa-miR-99b-3p

microRNA set: WP167 Eicosanoid Synthesis
